Organism: Homo sapiens
Source: Human Phenotype Ontology gene annotations
Further genes annotated only to more specific terms: 1025

Genes with this phenotype in their diseases (17):
- CACHD1 (cache domain containing 1): Davis-Wells syndrome (OMIM:621566, 1/1)
- FIG4 (FIG4 phosphoinositide 5-phosphatase): Yunis-Varon syndrome (OMIM:216340, 19/21)
- GLI3 (GLI family zinc finger 3): Greig cephalopolysyndactyly syndrome (OMIM:175700, occasional)
- HNRNPA1 (heterogeneous nuclear ribonucleoprotein A1): Inclusion body myopathy with Paget disease of bone and frontotemporal dementia (ORPHA:52430, occasional)
- HNRNPA2B1 (heterogeneous nuclear ribonucleoprotein A2/B1): Inclusion body myopathy with Paget disease of bone and frontotemporal dementia (ORPHA:52430, occasional)
- KATNB1 (katanin regulatory subunit B1): Lissencephaly syndrome, Norman-Roberts type (ORPHA:89844, frequent)
- KIT (KIT proto-oncogene, receptor tyrosine kinase): Piebaldism (ORPHA:2884, occasional)
- MSL2 (MSL complex subunit 2): Karayol-Borroto-Haghshenas neurodevelopmental syndrome (OMIM:620985, 5/23)
- MTHFR (methylenetetrahydrofolate reductase): Isolated exencephaly (ORPHA:563612, frequent)
- NDE1 (nudE neurodevelopment protein 1): Lissencephaly syndrome, Norman-Roberts type (ORPHA:89844, frequent)
- PDHB (pyruvate dehydrogenase E1 subunit beta): Pyruvate dehydrogenase E1-beta deficiency (ORPHA:255138, frequent)
- RELN (reelin): Lissencephaly syndrome, Norman-Roberts type (ORPHA:89844, frequent)
- SCO2 (synthesis of cytochrome C oxidase 2): cardioencephalomyopathy, fatal infantile, due to cytochrome c oxidase deficiency 1 (OMIM:604377, 1/1)
- SHOX (SHOX homeobox): Léri-Weill dyschondrosteosis (ORPHA:240, frequent)
- SNAI2 (snail family transcriptional repressor 2): Piebaldism (ORPHA:2884, occasional)
- VANGL2 (VANGL planar cell polarity protein 2): Isolated exencephaly (ORPHA:563612, frequent)
- VCP (valosin containing protein): Inclusion body myopathy with Paget disease of bone and frontotemporal dementia (ORPHA:52430, occasional)

Phenotype: Abnormal calvaria morphology
Abnormality of the morphology (structure) of the calvaria (skullcap), that is, of that part of the skull that is made up of the superior portions of the frontal bone, occipital bone, and parietal bones and covers the cranial cavity that contains the brain.
Identifier: HP:0002683
Synonyms: Abnormality of calvarium; Abnormality of cranial vault; Abnormality of the calvaria; Abnormality of the shape of calvarium; Abnormality of the skull cap; Abnormality of the skullcap
Parent terms: is a Abnormal skull morphology
Child terms with annotated genes: Trigonocephaly (48); Brachycephaly (260); Dense calvaria (3); Turricephaly (48); Cranial asymmetry (17); Dolichocephaly (231); Plagiocephaly (169); Calvarial skull defect (28); Craniosynostosis (198); Cloverleaf skull (8); Skull asymmetry (8); Broad skull (3); Thickened calvaria (42); Platybasia (20); Abnormal parietal bone morphology (30); Biparietal narrowing (64); Cranial hyperostosis (44); Decreased calvarial ossification (18); Thin calvarium (2); Abnormal occipital bone morphology (130); Obliteration of the calvarial diploe (1); Acrania (1); Platystencephaly (1); Copper beaten skull (2); Abnormal frontal bone morphology (459); Aplasia/Hypoplasia of the calvaria (1)
